chromoplast
Arabidopsis thaliana, Gene Ontology annotations

A plastid containing pigments other than chlorophyll, usually yellow and orange carotenoid pigments.

Identifier: GO:0009509
Parent terms: is a plastid
Child terms with annotated genes: chromoplast stroma (1); chromoplast envelope (1)
Aspect: cellular component
Evidence codes: IBA biological aspect of ancestor; IDA direct assay; IEA electronic annotation; ISS sequence or structural similarity

Genes annotated directly (4):
- OASB (O-acetylserine (thiol) lyase B): located in, IEA
- PAC (pale cress protein (PAC)): is active in, IBA | located in, IDA PMID:10350211; IEA
- PDS3 (phytoene desaturase 3): located in, ISS; IEA
- ZDS (zeta-carotene desaturase): located in, IEA

Further genes annotated to more specific terms (2):
IM ZKT
